# NCOA3 (nuclear receptor coactivator 3)

Organism: Homo sapiens
Source: ChEA3 tissue library, all tissues
Content: genes co-expressed with the factor in samples of this tissue

Co-expressed genes (300):
TRIM37, USP32, RPS6KB1, BCAS3, PSMD6, ZNF217, CSDE1, KRT8, SPTSSB, SULF2, APPBP2, SMARCD2, GATA3, KRT18, HIPK1, N4BP3, TBC1D9, SLC39A6, BRIP1, SYTL2, CLTC, CDH1, MED13, GREB1, ESR1,
NRAS, TFF1, STARD10, HEATR6, PREX1, TRIM33, PPM1D, KRT80, G6PD, MYO5C, GRHL2, XBP1, ANXA9, GFRA1, AKT1, CACNG4, SACK1B, ESRP2, EEF1A2, CERS2, SLC38A1, TMEM64, ZBTB42, EEIG2, PIEZO1,
IGSF3, PRMT6, BMP7, BCL9L, PLEKHF2, SLC9A2, HOXC13, TBX2, CYB561, SEMA3C, CCDC47, TRAPPC10, EIF4B, SLC7A2, FOXA1, SACK1H, GSE1, MLPH, SEC16A, UBR5, IRS1, FAM120A, KRT19, BCL2, CPT1A,
APH1A, HSPB1, ARFGEF2, RP11-40A7.2, SPDEF, EPN3, TRRAP, TRIM25, SPOPL, SEMA4C, KDM2A, EEIG1, NOP9, MBTPS1, NPEPL1, MREG, RAD23B, TMOD3, HUWE1, ANKRD52, DCPH1, TATDN2, BLTP2, MCCC2, ADIPOR2,
ADAR, PAK2, CLDN3, NHERF1, GTF2I, TASOR2, HTT, UBE2Z, LLGL2, DCLRE1B, GNA13, THOC7, WWP1, RXRA, ZDHHC20, INPPL1, PTBP3, ATXN1L, NHSL3, KHNYN, EPHB4, IQANK1, SIDT1, KLHL36, ALDH3B2,
MED13L, TET3, NUP210, CYP1A1, AP1G1, AP1M2, PLCG1, PCNX3, VAV2, CHD6, FAM91A1, FOXI1, LRATD2, CELSR2, GNB2, VAPB, TANC2, DIDO1, CENPB, CDC42BPG, PACS1, SP1, SF3B3, RAB3D, PPP4R3A,
VANGL1, UBP1, STX16, SMG1, CUX1, THEM6, TMEM164, ZNF687, CNOT1, NSD1, CDYL2, NELFCD, ELK4, TRIP12, ACTR2, EIF3B, NOMO3, WASHC5, ISY1-RAB43, KREMEN2, CRYBG1, CACNA1H, TRPM7, SLC25A24, CCDC88C,
SSH3, XPOT, CLDN4, AP1S1, TMEM131L, RNF169, ERMP1, ATAD2, ERBB3, IRAG2, ESRP1, UPF1, PARD6B, USP7, ATXN7, TTC39A, PTPRK, GRB2, PURB, PIP5K1A, BIRC6, GID8, NBN, RTN4RL1, DDX42,
MID2, SMG7, GCN1, FTSJ3, SYTL5, ARPP19, EIF4G1, HDLBP, DIAPH1, ARHGAP35, PAX5, ADRA2C, PABPC1, HID1, OSGIN2, RCOR1, CNNM4, JADE2, ARF3, MAP3K1, BLK, PTPA, CSK, HECTD1, ZDHHC7,
ERGIC1, TPD52L1, NUMA1, TBC1D9B, SNRNP200, EIF3C, SYNGR2, IQGAP1, BCL2L11, PTPN1, ATP2A3, FBP1, TATDN2P3, EIF2AK3, GSPT1, ZMYND8, SMG8, MCM3AP, SH3GLB2, TOP1, NIN, ELF4, DSCAM, PRPF6, GJD3,
BAMBI, TMEM150C, TFAP2C, STK4, IPO4, RARG, TBL1X, NUP153, GPER1, MAL2, MYL12B, ELF1, EMP2, ATP11B, IRF4, RALGAPB, SPPL2A, CMTR1, ULK1, TAOK2, RAB1B, AP4E1, HACD2, HNRNPUL1, DNPEP,
RAB25, RMND5B, HELZ2, CHD3, SLC5A6, RP11-493E3.1, AKAP13, MTA2, DDX6, DDI2, ZHX2, SMCR8, ABCA12, CDV3, ASXL2, UBL3, MAML1, INPP4B, STAT1, ZNF592, FREM2, KCTD3, USP34, BRD2, TPT1
